# AGAAGGG

Organism: Homo sapiens
Source: miEAA, miRBase Seed family mature

microRNAs (1):
- hsa-miR-3154
